Organism: Mus musculus
Source: Alliance of Genome Resources curated wild-type expression
Aspect: anatomical structure

Genes expressed here (12):
- Alpl (alkaline phosphatase, liver/bone/kidney): (TS28, immunohistochemistry) PMID:24948010
- Timp3 (tissue inhibitor of metalloproteinase 3): (TS28, northern) PMID:11052264
- Osr2 (odd-skipped related 2): (TS27, RNA in situ) PMID:23872338
- Runx2 (runt related transcription factor 2): (TS28, northern) PMID:20025746
- Snorc (secondary ossification center associated regulator of chondrocyte maturation): (TS28, immunohistochemistry) PMID:21624478
- Matn4 (matrilin 4): (TS28, immunohistochemistry) PMID:11279097
- Mmp13 (matrix metallopeptidase 13): (TS28, RNA in situ) PMID:7669731
- Fabp5 (fatty acid binding protein 5, epidermal): (TS27, immunohistochemistry) PMID:24879443
- Tmem119 (transmembrane protein 119): (TS28, northern) PMID:20025746
- Timp2 (tissue inhibitor of metalloproteinase 2): (TS28, northern) PMID:11052264
- Dlx3 (distal-less homeobox 3): (TS28, RT-PCR) PMID:24948010
- Timp1 (tissue inhibitor of metalloproteinase 1): (TS28, northern) PMID:11052264

Structure: long bone metaphysis
Identifier: EMAPA:35509
Parent terms: part of long bone
